Organism: Mus musculus
Source: miEAA, miRWalk GO mature

microRNAs (5):
mmu-let-7b-5p, mmu-miR-181a-5p, mmu-miR-24-3p, mmu-miR-340-5p, mmu-miR-34b-5p

microRNA set: GO0035020 regulation of rac protein signal transduction
